Organism: Homo sapiens
Source: ChEA3 tissue library, other lower GI
Content: genes co-expressed with the factor in samples of this tissue

Co-expressed genes (300):
AGAP2, FOXC1, UPK1A, PSMF1, SPNS1, MED8, SMIM10L2B, MYADM, RP11-52B19.10, AL589743.1, KCTD11, PRMT2IP, BRD3OS, ZNF629, TEN1, RPL13P6, AK1, DEXI, CDC123, RNF26, GPR55, MED27, HOXA6, BET1L, RPS4XP16,
RP11-307N16.6, TDH, NINJ2, LARP6, UBE2V1, ILK, TUBAP2, SRA1, PELI3, OR8A1, RP13-512J5.1, SMIM26, FADD, RP11-686G8.1, STARD5, TPTE2P1, TRIM17, C1QTNF9B, WASHC2FP, POLDIP2, BDNF, EIF2B2, LMOD1, ZFP41, TINCR,
RP11-407P15.1, SERGEF, AL078584.1, SMIM2, RPL13AP7, BEND3P3, RP4-631H13.6, FOXD1, PNOC, ACSM5, ACBD6, FAM86C1P, DLGAP4, RP11-274B21.2, E2F4, ALDH3B1, TRGV2, FGF11, AMZ1, NPPA, HOXA1, TMEM256-PLSCR3, MC1R, RP11-368M16.7, CKS1B,
DUS2, R3HDM2, AMPD2, GBGT1, HCG9P5, RP11-10K17.3, ABHD16A, NKX6-2, PPP1R9B, NTF3, TRPV2, IQSEC3, PSPC1P1, AC093724.2, CTD-2008P7.6, RP4-614O4.11, KRT8P3, TUBA1C, KCNJ8, AC023908.1, LRRC37A15P, GRIN2A, RP11-763B22.3, FHL3, UBE2L3,
AC055876.1, OR8T1P, MICE, RP11-294C11.1, VPS11, CPSF1P1, ZC3HC1, OR5H3P, SPDYE18, RP4-803A2.2, PGA5, RP11-475I24.9, GS1-259H13.13, RP11-404P21.9, PLEKHO1, LA16C-60G3.6, TCF7L2, ZDHHC4, RP11-111F5.5, RNF2P1, ZNRF2P2, ARRB1, RP13-210D15.9, ASS1P12, BTNL10P,
GAPDHS, OR2U1P, GREP1, EXO5, AC131097.4, C15orf61, PTPRQ, AC011999.1, GLIS2, GDE1, MYADML2, RITA1, CD27, PDPK2P, OR52V1P, ZNF705A, PINK1, OVCA2, DUXAP9, ZC3H10, BAG3, RP1-81D8.6, RP11-34H11.3, CSNK1A1P3, RP11-241I20.5,
AC090958.5, CCL27, CH17-13I23.3, RP11-182J1.14, AC243587.1, HMGN2P5, RCL1, RP5-1059H15.1, ENPP7P1, AF213884.1, H3-7, RHOBTB2, RP11-495P10.9, OR10Y1P, AC005779.2, CTD-2575K13.6, SLC38A3, IDI2, PRIM2, RP11-529I21.2, RFPL1, PAGE5, IGHE, AC018735.1, DCP1A,
TNFRSF10D, RPL23AP18, SERPINA15P, RP11-23J9.6, TSPEAR, HCG22, RP11-123K3.4, LINC02881, PRAC2, OR51F4P, ACTN3, CH17-478G19.2, LY6L, IFNWP19, FAM187B2P, PFN1P10, RP11-576N17.3, PCBP2P1, RP11-368M16.9, PHKG1P1, TMEM98, RP11-96L14.7, SERTAD4BP, RP11-986G18.3, RAB43,
ZBTB45P1, CDR1, IGHVII-44-2, GJA5, SH3BP5, RP11-265D19.6, ACR, ZBTB32, FAM182B, RP11-403P17.5, BMS1P21, AC007228.8, CTXN2, RP11-690I21.3, DEF8, RPS21P4, BP-2171C21.2, FBP2, WDR81, RP11-382B18.5, NUDT7, INHCAP, RP11-214K3.25, OR8B1P, RP11-131M6.1,
OR5BR1P, TRBV27, FAM74A3, GS1-600G8.4, TRBV11-1, TFAP2A, CTD-2134P3.2, FIGNL2, PFN1P3, RBMY2TP, PTCHD3P1, RP11-454P7.3, HNRNPA3P7, RP11-343C2.9, PPP2R2D, RP11-12A20.11, AC213203.1, PDZK1P1, PFN1P9, RP11-474N8.9, PPP1R2P1, NBPF6, CENPBD1P, CTB-79E8.3, RP3-465N24.5,
AC027682.1, PFN1P4, RP1-172N19.1, ANTXRL, XXBAC-BPG181B23.6, GPR79P, RPL23AP87, CTC-479C5.6, HNRNPA1P62, ENPP7P3, HSFY2, SLC25A24P2, CPLX3, HNRNPCP2, ENPP7P7, ADSL, VENTXP6, RP11-50E11.2, AKR1C8, RP11-478C6.2, IGHEP1, ATXN3L, CEACAM20, GUCY2EP, EVX1,
OR52H2P, NIPA2P1, EEF2KMT, FAM27B, OR4B2P, RP11-15B24.3, SLC25A24P1, TRBV11-3, AC114737.3, TRGV3, PXT1, RBMY2EP, ANTXRLP1, ST3GAL1P1, TMEM247, AC096579.13, ZBTB45, GLUD1P6, RP11-586K12.13, NBPF5P, HMGN2P47, RP11-885B4.2, GTF2IP13, API5P2, CALCB

Transcription factor: HOXA7 (homeobox A7)
